Gene set: Lip Pit
Species: Homo sapiens
Database: Harmonizome dataset DisGeNET Gene-Disease Associations
Description: A depression located on a lip. (Human Phenotype Ontology, HP_0100267)
Link: https://www.disgenet.org/browser/0/1/0/C0341059
Set type: disease
Association: gene-disease associations curated from genetic association studies
Measurement: genetic association by data aggregation from genome-wide association and other genetic association studies

Genes (14):
CPO, EYA1, GRHL3, IRF6, KDM6A, KMT2D, MSX1, NECTIN1, OFD1, RAP1A, RAP1B, SIX1, TFAP2A, TP63
